GO term: corticotropin hormone receptor binding
Species: Homo sapiens
Database: Gene Ontology annotations
Description: Binding to a corticotropin hormone receptor.
Identifier: GO:0031780
Synonyms: ACTH receptor binding; adrenocorticotropin hormone receptor binding; adrenocorticotropin receptor binding; corticotropin receptor binding
Parent terms: is a melanocortin receptor binding
Aspect: molecular function
Evidence codes: IBA biological aspect of ancestor; IPI physical interaction

Genes annotated directly (2):
- MRAP (melanocortin 2 receptor accessory protein): enables, IPI with MC2R PMID:19329486; IBA
- MRAP2 (melanocortin 2 receptor accessory protein 2): enables, IPI with MC2R PMID:19329486; IBA
